# error-free translesion synthesis (GO:0070987)

Organism: Mus musculus
Source: miEAA, GO Annotations indirect mature

microRNAs (1):
- mmu-miR-15a-5p
